Organism: Homo sapiens
Source: miEAA, miRPathDB GO Biological process mature

microRNAs (6):
hsa-miR-574-3p, hsa-miR-199a-5p, hsa-miR-503-5p, hsa-miR-15b-5p, hsa-miR-221-3p, hsa-miR-34a-5p

microRNA set: receptor catabolic process
